Organism: Homo sapiens
Source: Orphanet rare diseases and associated genes

Associated genes (1):
- AUH (AU RNA binding methylglutaconyl-CoA hydratase): disease-causing germline mutation(s) (loss of function), PMID:12434311 PMID:12655555

Disease: 3-methylglutaconic aciduria type 1
3-methylglutaconic aciduria (3-MGA) type I is an inborn error of leucine metabolism with a variable clinical phenotype ranging from mildly delayed speech to psychomotor retardation, coma, failure to thrive, metabolic acidosis and dystonia.
Identifier: ORPHA:67046
Parent terms: is a 3-methylglutaconic aciduria; is a Neurometabolic disease; is a Rare syndromic intellectual disability without multiple congenital anomalies/dysmorphic syndrome
